testosterone 6-beta-hydroxylase activity
Danio rerio, Gene Ontology annotations

Catalysis of the reaction: O2 + reduced [NADPH--hemoprotein reductase] + testosterone = 6beta,17beta-dihydroxyandrost-4-en-3-one + H+ + H2O + oxidized [NADPH--hemoprotein reductase].

Identifier: GO:0050649
Synonyms: testosterone 6b-hydroxylase activity
Parent terms: is a steroid hydroxylase activity
Aspect: molecular function
Evidence codes: IDA direct assay

Genes annotated directly (1):
- cyp1c2 (cytochrome P450, family 1, subfamily C, polypeptide 2): enables, IDA PMID:26231923
